Organism: Homo sapiens
Source: miEAA, miRWalk GO mature

microRNAs (13):
- hsa-miR-1-3p
- hsa-miR-130b-3p
- hsa-miR-148a-3p
- hsa-miR-148b-3p
- hsa-miR-15b-5p
- hsa-miR-19b-3p
- hsa-miR-25-3p
- hsa-miR-26b-5p
- hsa-miR-328-3p
- hsa-miR-335-5p
- hsa-miR-378a-3p
- hsa-miR-7-5p
- hsa-miR-93-5p

microRNA set: GO0016188 synaptic vesicle maturation
